# Congenital factor XI deficiency

Organism: Homo sapiens
Source: Orphanet rare diseases and associated genes

A rare inherited bleeding disorder characterized by reduced levels and/or activity of factor XI (FXI) resulting in moderate bleeding symptoms, usually occurring after trauma or surgery.

Associated genes (1):
- F11 (coagulation factor XI): disease-causing germline mutation(s), PMID:18312365 PMID:22159456

Identifier: ORPHA:329
Parent terms: is a Rare hemorrhagic disorder due to a constitutional coagulation factors defect
